# NKX2-8 human tf ARCHS4 coexpression

Organism: Homo sapiens
Source: Enrichr library ARCHS4 TFs Coexp
Set type: genes whose expression correlates most with the named gene across public RNA-seq samples
Resource: http://amp.pharm.mssm.edu/archs4

Genes (299):
AADACP1, AC002069.5, AC006153.3, AC016700.4, AC026954.6, AC073415.2, AC105342.1, AC109631.1, ACTRT3, ADAM15, ADIRF, ADORA2B, ADRM1, AGRP, AHCY, AKT1S1, ALYREF, AMH, ANKRD52, ANXA8, ARHGDIA, ATAD3A, ATF4P4, ATIC, AURKAIP1,
BLOC1S5, BOP1, BUD23, C1QBP, CAPN1, CAV2, CBFA2T2, CCDC124, CCDC86, CCT3, CCT7, CDC20, CDC42EP4, CDK16, CDKN2A, CEBPE, CEP120, CEP72, CH507-42P11.1, CHCHD2, CHLSN, CHTOP, CIP2A, CKAP2L, CLRN1,
CLUH, CRB3, CTA-313A17.2, CYC1, CYP4F25P, DCTPP1, DDX56, DPCD, DYNC2I2, DZIP1L, E2F8, EBNA1BP2, EEF2KMT, EFNA2, EIF3G, EIF4A3, EIF4EBP1, EIF4G1, EIF5A, EIF6, EMC3-AS1, EPHA2, ERF, EXOSC4, FABP7,
FAM187A, FAM86B2, FARSA, FGF19, FKBP4, FMC1-LUC7L2, FOXC1, FOXD3, FOXM1, GGTA2P, GINS1, GIPC1, GPR87, GPS1, GPX6, GRWD1, GTF3C1, GTF3C5, GTSE1, H2AX, H3C3, H4C10P, HACL2, HASPIN, HDGF,
HDGFP1, HES1, HMG20B, HMGB1P9, HMX1, HOXC13, HOXD11, HSP90AA2P, IFRD2, IPO4, IRAK1, IRF2BP1, IRX2, JAG2, JMJD4, JPT2, KB-226F1.4, KCNK10, KCTD9, KCTD9P2, KHSRP, KRT18P40, KRT19, KRT7, LLNLR-304A6.2,
LMNB2, LRRC59, LRRC9, LSM4, LSR, MAZ, MCIDAS, MCM10, MCM2, MED20, MET, METTL8P1, MRPL12, MRPL15, MRPL28, MRPL36, MRPL37, MRPL4, MRPS12, MRPS2, MRPS24, MRPS34, MRPS7, MRTO4, MTA1,
MYBBP1A, MYEOV, MYO19, NAA10, NAXE, NCAPG2, NCLN, NDOR1, NDUFS6, NFYAP1, NKX2-4, NME1, NME1-NME2, NME2, NOC2L, NOC2LP2, NOC4L, NUP62CL, NUP85, OSTCP8, PAK4, PALS1, PBK, PDCD6, PES1,
PHB1, PHB2, PHLDA2, PKMYT1, PKN3, PKP3, PLK4, POLD1, POLD2, POLD3, POLR2E, POP4, PPAT, PPIA, PPIC, PPP1R14B, PRCC, PRELID1, PRPF19, PRPF6, PSMA7, PSMB7, PSMC3, PSMD2, PSMD3,
PSME3, PTBP1, PTCH1, PTRH1, PVR, PYCR1, RAC3, RBM42, RCC1, RECQL4, RFC2, RHOD, RIPK4, RNF40, RP11-138C24.2, RP11-250H24.2, RP11-255B23.1, RP11-320L11.2, RP11-424C20.2, RP11-510I6.2, RP11-543B16.2, RP11-759F5.1, RP13-395E19.4, RP5-877J2.1, RPL8,
RPS2, RPUSD1, RRP7A, RUVBL2, S100A16, S100A3, S1PR3, SACK1G, SACK1H, SAPCD2, SCRIB, SEC63P1, SENP3, SETP12, SF3A2, SF3B4, SIGMAR1, SLC25A10, SLC35A4, SLC52A2, SLC67A1-AS, SLC7A5, SLIT1, SMPD4, SNRPB,
SOX21, SPATA8, SPINDOC, SPINT2, SPR, SRSF2, SSRP1, STEAP1B, STIP1, STRA13, TBX1, TCOF1, TGFBR3L, THAP5P1, THOP1, TICRR, TMEM147, TMEM250, TMPO, TNFRSF12A, TOMM40, TOP2A, TRAM1L1, TRIP13, TRIP6,
TRMT61A, TUBA5P, TUBB4B, TUBG1, TUFM, U2AF2, UBB, UBE2M, UBE2S, WDR18, WDR45B, WDR5, XAGE1A, XAGE1B, XRCC3, ZBTB45P2, ZDHHC11, ZNF282, ZNF367, ZNF503, ZNF598, ZNF703, ZNF768, ZNF77
